Organism: Homo sapiens
Source: Probes & Drugs

Targets (9):
- AVPR2 (arginine vasopressin receptor 2): biochemical pActivity 6.07; cellular pActivity 6.07
- OXTR (oxytocin receptor): biochemical pActivity 7.48; cellular pActivity 7.16
- OPRK1 (opioid receptor kappa 1): biochemical pActivity 5.69
- AVPR1A (arginine vasopressin receptor 1A): cellular pActivity 6.71
- DRD3 (dopamine receptor D3): biochemical pActivity 6.04
- CHRM3 (cholinergic receptor muscarinic 3): biochemical pActivity 6.15
- CHRM2 (cholinergic receptor muscarinic 2): biochemical pActivity 5.46
- CHRM5 (cholinergic receptor muscarinic 5): biochemical pActivity 6.33
- CHRM4 (cholinergic receptor muscarinic 4): biochemical pActivity 6.6

Compound: TC OT 39
